Organism: Homo sapiens
Source: Probes & Drugs

Targets (8):
- ALDH1A1 (aldehyde dehydrogenase 1 family member A1): biochemical pActivity 4.4
- ALOX15 (arachidonate 15-lipoxygenase): biochemical pActivity 4.7
- APEX1 (apurinic/apyrimidinic endodeoxyribonuclease 1): biochemical pActivity 5.1
- HSD17B10 (hydroxysteroid 17-beta dehydrogenase 10): biochemical pActivity 4.5
- LMNA (lamin A/C): biochemical pActivity 7.15
- MAPK1 (mitogen-activated protein kinase 1): biochemical pActivity 4.4
- RECQL (RecQ like helicase): biochemical pActivity 4.7
- TDP1 (tyrosyl-DNA phosphodiesterase 1): biochemical pActivity 4.7

Compound: AVOBENZONE
